Organism: Homo sapiens
Source: miEAA, NPInter precursor

microRNAs (1):
hsa-mir-210

microRNA set: RP11-161M6.2
